Organism: Aspergillus nidulans FGSC A4
Source: Gene Ontology annotations
Aspect: biological process
Evidence codes: IBA biological aspect of ancestor; IEA electronic annotation

Genes annotated directly (2):
- ANIA_02272 (adenosine kinase): involved in, IEA
- ANIA_09083 (adenine phosphoribosyltransferase APT1): involved in, IBA; IEA

GO term: AMP salvage
The chemical reactions and pathways resulting in the formation of adenosine monophosphate (AMP) from derivatives of it (either adenine, ADP or adenosine 3',5'-bisphosphate) without de novo synthesis.
Identifier: GO:0044209
Synonyms: adenosine monophosphate salvage; AMP biosynthetic process via salvage pathway
Parent terms: is a AMP biosynthetic process; is a purine ribonucleotide salvage
